Organism: Homo sapiens
Source: miEAA, miRTarBase mature

microRNAs (69):
hsa-miR-124-3p, hsa-miR-1253, hsa-miR-1273h-3p, hsa-miR-1297, hsa-miR-154-5p, hsa-miR-187-5p, hsa-miR-218-5p, hsa-miR-221-3p, hsa-miR-222-3p, hsa-miR-25-3p, hsa-miR-26a-5p, hsa-miR-26b-5p, hsa-miR-3134, hsa-miR-3146, hsa-miR-3148, hsa-miR-3153, hsa-miR-3162-5p, hsa-miR-32-5p, hsa-miR-3200-5p, hsa-miR-363-3p, hsa-miR-3650, hsa-miR-367-3p, hsa-miR-3678-3p, hsa-miR-4302, hsa-miR-4326,
hsa-miR-4426, hsa-miR-4434, hsa-miR-4465, hsa-miR-4480, hsa-miR-4506, hsa-miR-4516, hsa-miR-4531, hsa-miR-4534, hsa-miR-4647, hsa-miR-4662b, hsa-miR-4668-5p, hsa-miR-4682, hsa-miR-4753-5p, hsa-miR-4803, hsa-miR-5094, hsa-miR-5197-3p, hsa-miR-548az-5p, hsa-miR-548c-3p, hsa-miR-548n, hsa-miR-548t-5p, hsa-miR-548v, hsa-miR-5584-5p, hsa-miR-569, hsa-miR-5690, hsa-miR-5692a,
hsa-miR-5697, hsa-miR-5703, hsa-miR-577, hsa-miR-580-3p, hsa-miR-636, hsa-miR-6500-3p, hsa-miR-6733-3p, hsa-miR-6733-5p, hsa-miR-6739-5p, hsa-miR-6750-5p, hsa-miR-6768-3p, hsa-miR-6822-5p, hsa-miR-7855-5p, hsa-miR-8066, hsa-miR-8082, hsa-miR-9-3p, hsa-miR-92a-3p, hsa-miR-92b-3p, hsa-miR-9500

microRNA set: SLC25A36
